Disease: BH4-deficient hyperphenylalaninemia B
Species: Rattus norvegicus
Database: Alliance of Genome Resources disease annotations
Description: A tetrahydrobiopterin (BH4)-deficient hyperphenylalaninemia that is characterized by hyperphenylalaninemia, depletion of the neurotransmitters dopamine and serotonin, and progressive cognitive and motor deficits that has material basis in homozygous or compound heterozygous mutation in the GCH1 gene on chromosome 14q22.2.
Identifier: DOID:0112225
Synonyms: GTP cyclohydrolase 1 deficiency; GTP Cyclohydrolase I Deficiency; GTP CYCLOHYDROLASE I DEFICIENCY WITH HYPERPHENYLALANINEMIA; HPABH4B; tetrahydrobiopterin-deficient hyperphenylalaninemia B; tetrahydrobiopterin-deficient hyperphenylalaninemia due to GTP cyclohydrolase I deficiency
Parent terms: is a autosomal recessive disease; is a tetrahydrobiopterin (BH4)-deficient hyperphenylalaninemia; is a phenylketonuria
Evidence codes: IEA electronic annotation

Associated genes (1):
- Gch1 (GTP cyclohydrolase 1): implicated via orthology, IEA based on GCH1 (Hsa), Gch1 (Mmu)
